PMC7299312-pgen.1008601.s013.xlsx-Endo I UP All treatments-Unnamed 1
Homo sapiens, Enrichr library Rummagene signatures

Study: PMC7299312
Set type: gene sets mined from supplementary tables of open-access papers
Resource: https://rummagene.com/

Labelled up (33):
- ACER3 (alkaline ceramidase 3)
- ADAMTS19 (ADAM metallopeptidase with thrombospondin type 1 motif 19)
- ADAMTS9 (ADAM metallopeptidase with thrombospondin type 1 motif 9)
- AFAP1L2 (actin filament associated protein 1 like 2)
- ARL4C (ARF like GTPase 4C)
- ASCC3 (activating signal cointegrator 1 complex subunit 3)
- BMERB1 (bMERB domain containing 1)
- BMP2 (bone morphogenetic protein 2)
- CADM1 (cell adhesion molecule 1)
- CD34 (CD34 molecule)
- CPXM1 (carboxypeptidase X, M14 family member 1)
- CPZ (carboxypeptidase Z)
- CTSD (cathepsin D)
- FABP3 (fatty acid binding protein 3)
- GUCY1B1 (guanylate cyclase 1 soluble subunit beta 1)
- IL17RB (interleukin 17 receptor B)
- ISOC1 (isochorismatase domain containing 1)
- JMY (junction mediating and regulatory protein, p53 cofactor)
- KLF4 (KLF transcription factor 4)
- LOXL4 (lysyl oxidase like 4)
- MOSPD1 (motile sperm domain containing 1)
- NEFM (neurofilament medium chain)
- OSBPL3 (oxysterol binding protein like 3)
- PAPSS2 (3'-phosphoadenosine 5'-phosphosulfate synthase 2)
- PLTP (phospholipid transfer protein)
- SEMA6A (semaphorin 6A)
- SLC47A1 (solute carrier family 47 member 1)
- SLC47A2 (solute carrier family 47 member 2)
- SNCAIP (synuclein alpha interacting protein)
- TMEM120B (transmembrane protein 120B)
- TNXA (tenascin XA (pseudogene))
- TNXB (tenascin XB)
- ZNF704 (zinc finger protein 704)
